Factor: snu-23 (Putative zinc finger matrin-type protein snu-23)
Organism: Caenorhabditis elegans
Source: GTRD 18.06 (part 3 of 3)
Method: at least one ChIP-seq meta-cluster of the factor in the promoter, -1000 to +100 bp from the transcription start site

Bound genes, continued:
R04E5.t6, R04F11.2, R04F11.5, R04F11.t1, R05D7.2, R05D7.3, R05F9.14, R05F9.9, R05G6.4, R05G6.5, R05H11.2, R05H11.4, R05H5.3, R06A10.4, R06C1.10, R06C1.4, R06C1.8, R06F6.12, R06F6.8, R07B1.5, R07B5.11, R07E4.3, R07E4.5, R07E4.7, R07E5.16,
R07E5.17, R07E5.7, R07G3.14, R08C7.11, R08C7.16, R08D7.4, R08D7.8, R08E3.11, R08E3.3, R08E3.6, R08E3.7, R08E3.9, R08E5.1, R09B5.11, R09E10.13, R09E12.9, R102.7, R106.6, R106.8, R107.5, R10D12.13, R10E11.10, R10E11.9, R10E4.1, R10E4.9,
R11.t1, R11.t2, R11.t3, R119.5, R11A5.6, R11B5.11, R11B5.12, R11B5.3, R11B5.t1, R11B5.t2, R11E3.1, R11H6.2, R11H6.5, R12C12.13, R12C12.5, R12C12.6, R12C12.8, R12E2.13, R13A5.16, R13A5.7, R13G10.5, R13H4.13, R13H4.2, R13H8.4, R144.16,
R148.3, R151.1, R151.11, R151.12, R151.14, R160.11, R166.2, R186.3, R186.8, R186.9, R31.7, R53.11, R53.4, R53.9, R74.7, rab-1, rab-11.1, rab-14, rab-18, rab-19, rab-3, rab-30, rab-39, rab-5, rab-7,
rab-8, rabi-1, rabr-1, rack-1, rad-23, rad-50, rad-51, rad-54.L, rad-54.L2, rad-8, rae-1, ragc-1, ral-1, ram-2, ran-1, ran-3, ran-4, ran-5, ras-2, rbbp-5, rbc-1, rbc-2, rbd-1, rbf-1, rbg-1,
rbg-2, rbg-3, rbm-12, rbm-25, rbm-26, rbm-28, rbm-3.1, rbm-3.2, rbm-39, rbm-42, rbm-5, rbm-7, rbmx-2, rbr-2, rbx-1, rbx-2, rcat-1, rcor-1, rcq-5, rde-10, rde-12, rde-2, rde-3, rde-4, rde-8,
rec-1, reps-1, rfc-1, rfc-2, rfc-4, rfgp-1, rfgp-2, rfl-1, rfp-1, rft-2, rga-1, rga-2, rga-4, rga-8, rgef-1, rgr-1, rgs-1, rgs-5, rgs-6, rha-1, rha-2, rheb-1, rhy-1, rib-2, ribo-1,
ric-19, ric-3, ric-7, rict-1, rif-1.1, rig-1, rig-6, ril-1, ril-2, riok-1, riok-2, rips-1, rme-1, rme-4, rme-6, rme-8, rmh-2, rml-5, rncs-1, rnf-1, rnf-121, rnh-1.0, rnh-2, rnp-2, rnp-5,
rnp-6, rnr-1, rocf-1, rog-1, rol-3, rom-2, rom-4, rom-5, romo-1, row-1, rpa-1, rpa-2, rpb-10, rpb-11, rpb-12, rpb-3, rpb-4, rpb-5, rpb-6, rpb-7, rpb-8, rpc-1, rpi-2, rpia-1, rpl-10a,
rpl-10L, rpl-11.1, rpl-11.2, rpl-12, rpl-13, rpl-14, rpl-15, rpl-17, rpl-18, rpl-18A, rpl-19, rpl-21, rpl-22, rpl-23, rpl-23A.2, rpl-24, rpl-26, rpl-27A, rpl-28, rpl-29, rpl-3, rpl-30, rpl-31, rpl-32, rpl-34,
rpl-35, rpl-35A, rpl-36, rpl-36A, rpl-37.1, rpl-37A, rpl-38, rpl-39, rpl-4, rpl-41.2, rpl-5, rpl-6, rpl-7, rpl-7A, rpl-8, rpl-9, rplp-0, rplp-2.1, rplp-2.2, rpn-1, rpn-11, rpn-12, rpn-13, rpn-2, rpn-3,
rpn-5, rpn-6.1, rpn-7, rpn-9, rpoa-1, rpoa-12, rpr-1, rps-10, rps-11, rps-12, rps-13, rps-14, rps-15, rps-15A, rps-17, rps-18, rps-19, rps-2, rps-20, rps-21, rps-23, rps-24, rps-25, rps-26, rps-27,
rps-27A, rps-28, rps-29, rps-3, rps-3A, rps-4, rps-5, rps-6, rps-7, rps-8, rps-9, rpsa-1, rpt-1, rpt-2, rpt-3, rpt-4, rpt-5, rpt-6, rrf-2, rrf-3, rrsr-1, rsa-1, rsa-2, rsd-3, rsf-1,
rskd-1, rsl-24D1, rsp-1, rsp-2, rsp-3, rsp-5, rsp-6, rsp-7, rsp-8, rsr-1, rsu-1, rsy-1, rtcb-1, rte-1, rte-2, rte-4, rtfo-1, rtw-5, rtw-6, rund-1, ruvb-1, ruvb-2, sac-2, sacm-1L, saeg-2,
sam-4, sams-1, sams-3, san-1, sao-1, sap-140, saps-1, sar-1, sars-1, sars-2, sas-4, sas-5, sas-6, sas-7, sax-1, sax-2, sax-7, sbt-1, sca-1, scav-2, scav-3, scc-1, scc-2, scc-3, scd-1,
sco-1, scpl-3, scpr-1, scyl-1, sdc-1, sdc-2, sde-2, sdha-1, sdhb-1, sdhd-1, sds-22, sdz-1, sdz-35, sec-12, sec-15, sec-16A.1, sec-16A.2, sec-22, sec-23, sec-24.1, sec-3, sec-31, sec-5, sec-61.A, sec-61.B,
sec-61.G, sec-62, seip-1, sek-3, sel-1, sel-10, sel-12, sel-2, sel-5, sel-9, selt-1.1, sem-5, semo-1, sep-1, serp-1.1, serp-1.2, serr-1, set-16, set-17, set-2, set-21, set-26, set-3, set-4, set-6,
sftb-1, sftb-2, sftb-6, sftd-3, sfxn-1.2, sfxn-5, sgn-1, sgt-1, shc-1, shk-1, shn-1, simr-1, sin-3, sip-1, sir-2.1, sir-2.2, ska-1, ska-3, skih-2, skpt-1, skr-1, skr-11, skr-16, skr-19, slc-25A21,
slc-25A32, slc-25A42, slc-30A5, slc-30A9, slc-36.1, slc-36.3, slc-36.5, slc-46A, slcr-46.3, sld-2, slmp-1, slr-2, slrp-1, sls-2.1, sls-2.12, sls-2.13, sls-2.14, sls-2.15, sls-2.16, sls-2.17, sls-2.18, sls-2.19, sls-2.2, sls-2.3, sls-2.4,
sls-2.5, sls-2.6, sls-2.7, sls-2.8, sls-2.9, slt-1, sluh-7, sly-1, sma-2, smap-1, smc-3, smc-4, smc-5, smc-6, smcl-1, smcr-8, smg-1, smg-2, smg-8, smgl-1, smgl-2, smk-1, smn-1, smo-1, smp-1,
smp-2, smr-1, smrd-1, sms-2, smu-1, smu-2, smy-2, smy-3, smy-4, sna-1, sna-2, sna-3, snb-1, snf-10, snf-11, snf-12, snf-6, snfc-5, snpc-1.1, snpc-3.4, snpc-4, snpn-1, snr-1, snr-2, snr-3,
snr-4, snr-5, snr-6, snrp-3, snrp-40.1, snt-2, snu-13, snu-23, snu-66, snx-1, snx-13, snx-3, soc-2, soc-3, sod-1, sod-2, sod-4, somi-1, sop-2, sop-3, sor-3, sorf-1, sox-2, spas-1, spat-1,
spat-2, spat-3, spc-1, spcs-2, spd-1, spd-2, spd-5, spdl-1, spe-17, spe-39, spe-46, spe-48, spe-9, spg-7, spgt-1, sph-1, spig-11, spig-12, spig-16, spig-18, spin-4, spk-1, spl-2, spn-4, spo-11,
spop-1, spot-1, spp-10, spr-2, spr-4, spsb-1, spt-16, spt-5, sptl-3, sqd-1, sqrd-1, sqv-1, sqv-3, sqv-4, sqv-6, srd-4, srd-44, srd-6, srdf-3, srdh-1, sre-23, srh-16, srh-17, srh-170, srh-2,
srh-267, srh-269, srh-74, srh-76, srh-89, srh-99, sri-5, srlf-36, srlf-7, srp-7, srpa-68, srpa-72, srpr-1.2, srpr-2.1, srpr-2.2, srr-10, srrt-1, sru-26, srv-7, srx-89, srz-42, srz-97, ssb-1, ssl-1, ssup-72,
sta-1, sta-2, stau-1, stc-1, stdh-1, sti-1, stip-1, stl-1, stn-1, str-12, str-176, strm-1, stt-3, sucl-1, sucl-2, suco-1, suds-3, suf-1, suox-1, sup-17, sup-21, sup-24, sup-28, sup-35, sup-39,
sup-46, sup-5, sup-6, sup-7, sup-9, supr-1, sur-2, sur-7, sut-2, sut-6, swd-2.2, swp-1, sws-1, swsn-1, swsn-3, swsn-4, swsn-6, swsn-7, swsn-9, swt-1, swt-4, syd-2, syf-1, syf-2, syf-3,
sym-1, sym-3, sym-4, symk-1, syp-2, sys-1, syx-3, syx-5, szy-20, T01B10.10, T01B4.4, T01B4.6, T01B4.7, T01B4.8, T01B4.t1, T01B4.t2, T01B4.t3, T01B4.t4, T01B6.8, T01B7.5, T01C1.9, T01C1.t1, T01C3.2, T01C8.2, T01D3.3,
T01D3.9, T01G1.2, T01G1.6, T01G1.7, T01H3.3, T01H3.5, T01H3.7, T02E1.2, T02E1.9, T03A1.5, T03E6.13, T03E6.t1, T03F1.12, T03F7.10, T03F7.14, T03F7.15, T03F7.8, T03G11.12, T03G6.5, T03G6.6, T03G6.t1, T04A11.5, T04A8.17, T04A8.8, T04C10.7,
T04C10.8, T04C12.11, T04C12.16, T04C12.18, T04C12.24, T04C12.27, T04C12.29, T04C9.9, T04D3.10, T04D3.5, T04D3.t1, T04D3.t2, T04D3.t3, T04D3.t4, T04F3.1, T04F8.15, T04F8.2, T04F8.t1, T04G9.4, T04G9.6, T05A12.3, T05A12.4, T05A6.10, T05A6.15, T05A8.9,
T05C7.3, T05H10.1, T06C12.16, T06D8.11, T06D8.12, T06D8.17, T06D8.9, T06E4.16, T06E8.2, T06E8.6, T06G6.13, T06G6.15, T06H11.17, T06H11.18, T06H11.20, T06H11.t1, T06H11.t2, T07A9.12, T07A9.15, T07D3.12, T07D3.2, T07D3.9, T07D4.5, T07E3.4, T07F10.3,
T07F12.1, T07F8.4, T07H6.t2, T08A9.15, T08A9.t1, T08B2.13, T08B2.t1, T08B6.64, T08G11.9, T08G5.11, T09A5.15, T09A5.16, T09B4.14, T09B4.16, T09B4.2, T09B4.8, T09B4.t1, T09B4.t2, T09B9.4, T09F3.4, T09F5.t1, T10B10.t1, T10B10.t2, T10B11.6, T10B5.13,
T10B5.3, T10B5.4, T10B9.11, T10B9.12, T10C6.15, T10D4.6, T10E10.11, T10E9.2, T10E9.8, T10F2.2, T10G3.1, T10G3.3, T11F1.10, T11G6.2, T11G6.3, T11G6.4, T11G6.5, T12B5.16, T12D8.9, T12E12.44, T12G3.11, T12G3.2, T12G3.9, T13C5.6, T13F2.6,
T13H2.9, T13H5.1, T14B1.1, T14B4.17, T14B4.3, T14B4.t1, T14F9.13, T14F9.16, T14F9.19, T14F9.2, T14F9.t1, T14G11.1, T14G8.3, T15B12.t1, T15B7.15, T16D1.t1, T16G1.18, T16G1.9, T16H12.9, T18D3.1, T18D3.6, T18D3.9, T18D3.t1, T19A5.13, T19A5.8,
T19A6.1, T19B4.8, T19C3.11, T19C4.11, T19C4.16, T19C4.17, T19C4.19, T19C4.24, T19C4.t1, T19E7.25, T19E7.26, T19E7.29, T19H12.2, T19H5.4, T20B12.3, T20B3.1, T20D4.13, T20F10.2, T20F7.1, T20G5.16, T21B10.4, T21B4.18, T21B4.t1, T21C12.11, T21C12.9,
T21E3.2, T22A3.11, T22A3.t1, T22B2.9, T22B7.14, T22B7.16, T22C1.1, T22C1.11, T22C1.12, T22C1.17, T22C8.6, T22D1.19, T22E5.10, T22E5.6, T22F3.10, T22F3.2, T22F7.t1, T22G5.3, T23B12.6, T23E1.5, T23F1.8, T23F1.9, T23F1.t1, T23F1.t2, T23F11.10,
T23F11.9, T23F2.10, T23F2.11, T23F6.3, T23G11.11, T23G11.12, T23G4.2, T23H2.3, T23H4.t1, T24A11.7, T24A11.8, T24B8.12, T24B8.21, T24B8.22, T24B8.3, T24B8.4, T24B8.7, T24D1.6, T24G10.2, T24H10.1, T24H10.11, T24H10.4, T24H7.6, T25B6.10, T25B6.t2,
T25C12.7, T25C12.8, T25D3.5, T25D3.8, T25E4.3, T25E4.t1, T25G3.1, T25G3.3, T26A8.6, T26C11.10, T26C11.4, T26C11.9, T26C11.t1, T26E3.13, T26E3.4, T26G10.1, T27A1.1, T27A3.12, T27A3.9, T27A8.8, T27D1.4, T27D12.10, T27D12.8, T27E4.15, T27E9.2,
T27F2.5, T27F2.6, T27F7.8, T28B11.1, T28B11.12, T28B11.13, T28B11.14, T28B11.17, T28B11.18, T28B11.20, T28B11.22, T28B4.14, T28B4.t1, T28B8.1, T28C12.10, T28C12.8, T28C6.7, T28C6.8, T28D6.10, T28D6.11, T28D6.13, T28D6.15, T28D6.5, T28D6.6, T28D6.t1,
T28D6.t2, T28D9.1, T28D9.11, T28D9.13, T28F2.1, T28F2.2, T28F2.t1, T28F4.1, T28F4.4, tads-1, taf-10, taf-11.1, taf-11.3, taf-12, taf-3, taf-4, taf-6.2, taf-7.2, taf-8, tag-123, tag-124, tag-131, tag-243, tag-266, tag-267,
tag-278, tag-280, tag-281, tag-294, tag-30, tag-322, tag-325, tag-335, tag-340, tag-342, tag-353, tag-51, tag-52, tag-65, tag-72, tag-77, tag-96, tank-1, tap-1, tars-1, tasp-1, tatn-1, tba-2, tbb-1, tbc-1,
tbc-11, tbc-14, tbc-18, tbc-20, tbc-3, tbc-6, tbcb-1, tbcd-1, tbck-1, tbx-2, tcab-1, tcer-1, tctn-1, tdo-2, tdp-1, tdpt-1, teg-1, teg-4, tent-5, tep-1, tex-2, tfg-1, tftc-1, tgn-38, tgs-1,
thoc-3, thoc-5, thoc-7, thum-1, tiar-1, tif-1A, tig-2, tim-1, timm-17B.1, timm-23, tin-13, tin-9.1, tin-9.2, tipn-1, tir-1, tlf-1, tln-1, tlp-1, tmbi-4, tmed-1, tmed-10, tmem-107, tmem-131, tmem-132, tmem-184,
tns-1, tnt-2, toc-1, toca-1, toe-1, tofu-1, tofu-5, tofu-6, toh-1, tom-1, tomm-20, tomm-40, tomm-7, tomm-70, top-2, tos-1, tost-1, tpa-1, tpan-1, tpp-2, tps-1, tra-4, trak-1, tram-1, trap-1,
trap-2, trap-3, trap-4, tre-1, tres-1, trm-1, trm-2A, trmt-10A, trpp-10, trpp-9, trr-1, trxr-1, try-3, try-5, tsn-1, tsp-21, tspo-1, tsr-2, ttb-1, ttc-36, ttc-37, ttc-5, ttc-7, ttll-4, ttll-5,
ttn-1, ttr-15, ttr-16, ttr-17, ttr-18, ttr-2, ttr-3, ttr-36, ttr-41, ttr-45, ttr-47, ttr-59, ttr-6, tts-1, ttx-7, tub-2, tufm-1, tufm-2, tut-2, twf-2, twk-10, twk-13, twk-21, twk-43, twk-5,
txbp-3, txdc-12.1, txdc-9, txt-13, txt-14, txt-5, tyms-1, tyr-3, uaf-2, uba-2, uba-5, ubc-12, ubc-18, ubc-19, ubc-21, ubc-22, ubc-25, ubc-3, ubc-6, ubc-7, ubc-9, ubh-4, ubq-1, ubq-2, ubql-1,
ubr-4, ubr-5, ubxn-1, ubxn-2, ubxn-3, ubxn-6, ucr-1, ucr-2.1, ucr-2.2, uev-1, ufbp-1, ufc-1, ufd-2, ufd-3, ufm-1, uggt-1, uggt-2, ugt-11, ugt-12, ugt-13, ugt-20, ugt-26, ugt-49, ugt-50, ugt-58,
ugt-61, ugt-64, ugt-9, ugtp-1, ulp-2, umps-1, unc-1, unc-108, unc-11, unc-112, unc-115, unc-116, unc-119, unc-120, unc-130, unc-14, unc-15, unc-16, unc-23, unc-26, unc-27, unc-31, unc-33, unc-36, unc-37,
unc-40, unc-43, unc-45, unc-49, unc-50, unc-51, unc-53, unc-54, unc-59, unc-60, unc-61, unc-62, unc-69, unc-73, unc-76, unc-80, unc-85, unc-89, unc-94, unc-95, unc-98, uncp-18, upb-1, uri-1, urm-1,
use-1, usip-1, uso-1, usp-14, usp-3, usp-33, usp-39, usp-4, usp-46, usp-48, usp-5, usp28, utp-20, utx-1, vab-10, vab-19, vang-1, vars-1, vbh-1, VC5.2, vdac-1, VF15C11L.1, VF23B12L.1, vha-1, vha-10,
vha-12, vha-13, vha-14, vha-15, vha-16, vha-17, vha-19, vha-3, vha-4, vha-8, vha-9, vhp-1, vig-1, vkmt-1, vnut-1, vpr-1, vps-13D, vps-20, vps-24, vps-25, vps-26, vps-28, vps-32.1, vps-33.1, vps-33.2,
vps-35, vps-36, vps-37, vps-39, vps-4, vps-45, vps-50, vps-51, vps-52, vps-60, vps-72, vtip-1, VW02B12L.2, VW02B12L.t1, vwa-8, W01A11.7, W01A8.2, W01C8.13, W01C8.5, W01C9.6, W01D2.3, W01D2.7, W01D2.8, W01D2.9, W01G7.4,
W01H2.11, W02B3.3, W02B3.8, W02B8.11, W02B8.12, W02D3.4, W02F12.4, W02G9.7, W02G9.t2, W02H3.t1, W02H5.11, W02H5.17, W02H5.2, W03A5.2, W03B1.9, W03C9.11, W03C9.5, W03C9.9, W03C9.t1, W03F8.4, W03F9.1, W03F9.2, W03G11.t1, W03H9.2, W04A8.1,
W04A8.2, W04A8.6, W04B5.3, W04B5.5, W04C9.2, W04C9.4, W04C9.6, W04C9.8, W04D2.11, W04D2.12, W04D2.14, W04D2.4, W04D2.7, W04H10.1, W04H10.6, W05B2.8, W05B5.1, W05H12.4, W05H7.1, W05H9.3, W05H9.4, W06A7.10, W06A7.11, W06B11.7, W06B3.3,
W06B3.4, W06D4.3, W06D4.9, W06D4.t1, W06H8.10, W06H8.11, W06H8.12, W06H8.15, W06H8.17, W06H8.5, W06H8.6, W06H8.9, W07E6.5, W08A12.2, W08E12.7, W08E3.4, W08F4.3, W08G11.6, W09B6.4, W09C2.10, W09C5.1, W09C5.12, W09D10.5, W09D6.t1, W09D6.t2,
W09G10.t1, W09G10.t2, W09G10.t3, W09G3.8, W09H1.7, W10G11.23, W10G11.t1, W10G11.t2, wac-1.1, wago-4, wah-1, wapl-1, WBGene00007069, WBGene00010429, WBGene00014038, WBGene00016041, WBGene00017915, WBGene00021803, WBGene00195249, wbp-11, wbp-4, wdfy-3, wdr-20, wdr-23, wdr-46,
wdr-48, wdr-5.1, wdr-5.2, wdr-5.3, wee-1.3, wht-3, wip-1, wrb-1, wrm-1, wrt-3, wrt-5, wshc-2, wshc-4, wts-1, wve-1, wwp-1, xbp-1, xbx-6, xnd-1, xol-1, xpa-1, xpb-1, xpf-1, xpo-2, xpo-3,
xpo-7, xrep-4, Y104H12A.t1, Y104H12D.2, Y105C5A.1268, Y105C5A.1272, Y105C5A.14, Y105C5A.8, Y105C5B.1415, Y105C5B.19, Y105C5B.5, Y105C5B.t1, Y105C5B.t4, Y105E8A.2, Y105E8A.20, Y105E8B.15, Y105E8B.7, Y106G6D.5, Y106G6E.7, Y106G6H.16, Y108G3AL.10, Y108G3AL.8, Y110A2AL.t2, Y110A2AR.1, Y110A7A.23,
Y110A7A.24, Y111B2A.12, Y111B2A.25, Y111B2A.33, Y111B2A.34, Y116A8C.30, Y116A8C.50, Y116A8C.9, Y116F11A.8, Y116F11A.9, Y116F11A.t1, Y119C1A.1, Y119C1B.10, Y119D3B.12, Y119D3B.24, Y119D3B.t1, Y11D7A.10, Y15E3A.13, Y15E3A.8, Y17D7C.3, Y17G7B.18, Y17G9B.5, Y18D10A.3, Y18D10A.4, Y22D7AL.10,
Y22D7AL.17, Y22D7AL.6, Y22D7AL.t4, Y22D7AR.2, Y23H5A.9, Y23H5B.10, Y23H5B.7, Y24D9A.10, Y24D9A.6, Y24D9A.7, Y24D9A.9, Y24F12A.1, Y25C1A.8, Y2H9A.4, Y32G9A.13, Y32G9A.2, Y32H12A.8, Y34B4A.15, Y34B4A.2, Y34B4A.7, Y34D9A.3, Y34D9A.8, Y37A1A.4, Y37A1B.330, Y37A1B.331,
Y37A1B.332, Y37A1B.334, Y37A1B.337, Y37A1B.t1, Y37B11A.3, Y37B11A.5, Y37D8A.2, Y37D8A.4, Y37E11AL.3, Y37E11AM.2, Y37E11B.5, Y37E11B.6, Y37E11C.3, Y37E3.20, Y37E3.21, Y37E3.22, Y37E3.27, Y37E3.29, Y37F4.11, Y37F4.6, Y37F4.7, Y38A10A.10, Y38A10A.7, Y38A10A.8, Y38C1AA.1,
Y38C1BA.1, Y38E10A.22, Y38E10A.24, Y38E10A.30, Y38E10A.33, Y38E10A.t1, Y38F2AL.10, Y38F2AL.12, Y38F2AL.8, Y38F2AR.12, Y38F2AR.14, Y38F2AR.16, Y38H8A.10, Y39A1A.21, Y39A1A.22, Y39A1A.28, Y39A1A.29, Y39A1A.t1, Y39A3CL.3, Y39A3CL.4, Y39A3CL.7, Y39B6A.13, Y39B6A.3, Y39B6A.34, Y39B6A.37,
Y39B6A.43, Y39B6A.74, Y39B6A.81, Y39B6A.t10, Y39B6A.t9, Y39E4B.10, Y39E4B.6, Y39G10AR.11, Y39G10AR.24, Y39G8B.1, Y39G8B.12, Y39G8B.2, Y40A1A.2, Y40C5A.16, Y40C5A.17, Y41C4A.11, Y41C4A.17, Y41C4A.23, Y41C4A.24, Y41C4A.9, Y41D4A.4, Y41D4A.6, Y41D4A.7, Y41D4B.4, Y41E3.1,
Y41E3.459, Y41E3.7, Y41E3.8, Y42H9AR.4, Y43D4A.t2, Y43F4A.5, Y43F4A.6, Y43F4A.t2, Y43F4B.10, Y43F8B.2, Y43F8C.22, Y43F8C.3, Y43F8C.7, Y43F8C.t6, Y44A6C.1, Y44A6C.4, Y44A6D.5, Y45F10D.7, Y45F3A.1, Y45G12B.2, Y45G5AM.11, Y46E12BL.2, Y46G5A.40, Y46H3D.9, Y47D3A.1,
Y47D3A.14, Y47D3A.32, Y47G6A.14, Y47G6A.3, Y47H9C.14, Y47H9C.8, Y48A6B.3, Y48A6C.4, Y48B6A.18, Y48B6A.21, Y48B6A.23, Y48C3A.20, Y48C3A.25, Y48G10A.2, Y48G1C.12, Y48G8AL.13, Y48G8AL.17, Y48G8AL.18, Y48G8AL.19, Y49A10A.2, Y49E10.16, Y49E10.21, Y49E10.32, Y49E10.34, Y49E10.t1,
Y49F6B.2, Y49F6B.8, Y4C6B.3, Y4C6B.t1, Y4C6B.t2, Y50D4A.1, Y50D4A.4, Y50D4A.5, Y50D4C.5, Y50E8A.20, Y51A2D.28, Y51H4A.939, Y51H4A.t3, Y51H4A.t4, Y51H4A.t5, Y51H7BR.9, Y51H7BR.t1, Y51H7C.3, Y51H7C.7, Y52B11A.10, Y52B11A.19, Y52B11A.3, Y53C10A.17, Y53C10A.18, Y53C10A.6,
Y53C12A.3, Y53C12B.1, Y53C12B.7, Y53F4B.11, Y53F4B.36, Y53F4B.39, Y53F4B.45, Y53F4B.47, Y53F4B.48, Y53F4B.54, Y53F4B.9, Y53G8AM.8, Y53G8AR.6, Y53G8AR.8, Y53G8B.2, Y53G8B.t4, Y53G8B.t5, Y53H1A.2, Y53H1B.2, Y54E10A.10, Y54E10A.11, Y54E10A.25, Y54E10A.27, Y54E10BR.2, Y54E5A.5,
Y54E5A.8, Y54E5B.6, Y54F10AL.1, Y54F10BM.13, Y54F10BM.9, Y54G11A.17, Y54G11A.2, Y54G11A.4, Y54G11A.7, Y54G2A.10, Y54G2A.40, Y54G2A.45, Y54G2A.58, Y54G2A.62, Y54G2A.64, Y54G2A.68, Y54G2A.69, Y54G2A.70, Y54G2A.73, Y54G2A.t1, Y54G2A.t3, Y54G9A.17, Y54G9A.7, Y55B1AR.2, Y55B1BL.1,
Y55D9A.2, Y55F3AM.13, Y55F3AM.9, Y55F3AR.2, Y55F3BR.1, Y55F3BR.15, Y55F3BR.16, Y55F3BR.17, Y55F3BR.19, Y55F3BR.6, Y55F3BR.9, Y55F3BR.t1, Y56A3A.31, Y56A3A.33, Y57A10A.38, Y57A10A.41, Y57E12AL.1, Y57E12AL.6, Y57E12B.5, Y57E12B.7, Y57E12B.8, Y57G11A.4, Y57G11B.4, Y57G11B.t1, Y57G11C.1135,
Y57G11C.1136, Y57G11C.22, Y57G11C.3, Y57G11C.33, Y57G11C.5, Y57G7A.1, Y58A7A.3, Y58A7A.5, Y59A8B.12, Y59A8B.24, Y59A8B.37, Y59C2A.2, Y59C2A.3, Y59E1B.5, Y59E1B.t2, Y59E9AL.36, Y59H11AR.4, Y59H11AR.6, Y61A9LA.10, Y61A9LA.3, Y62E10A.20, Y62F5A.12, Y62F5A.9, Y65A5A.27, Y65A5A.t2,
Y65A5A.t3, Y65B4A.8, Y65B4BR.10, Y66D12A.10, Y66D12A.24, Y66D12A.28, Y66D12A.29, Y66D12A.7, Y66D12A.t1, Y67A10A.14, Y67D2.2, Y67D2.5, Y67D8A.6, Y67D8A.7, Y67D8C.16, Y67H2A.2, Y69A2AR.18, Y69A2AR.39, Y69A2AR.41, Y69A2AR.t2, Y69E1A.15, Y69H2.15, Y69H2.7, Y70G10A.3, Y71A12B.18,
Y71A12B.30, Y71A12B.31, Y71D11A.7, Y71F9AL.19, Y71F9AL.21, Y71F9AL.9, Y71F9AM.7, Y71F9AR.2, Y71F9AR.9, Y71F9B.1, Y71F9B.21, Y71F9B.6, Y71F9B.9, Y71G12A.4, Y71G12B.13, Y71G12B.30, Y71G12B.31, Y71G12B.35, Y71G12B.37, Y71G12B.44, Y71H2AM.20, Y71H2AM.3, Y71H2AM.6, Y71H2B.8, Y73B6BL.283,
Y73B6BL.29, Y73B6BL.t1, Y73C8B.1, Y73C8B.2, Y73C8B.3, Y73C8B.5, Y73C8B.9, Y73E7A.1, Y73F8A.1160, Y73F8A.1165, Y73F8A.12, Y73F8A.13, Y73F8A.5, Y73F8A.t1, Y74C9A.6, Y75B12B.11, Y75B12B.12, Y75B12B.16, Y75B8A.18, Y75B8A.19, Y75B8A.23, Y75B8A.31, Y75B8A.7, Y76A2B.10, Y76B12C.3,
Y76B12C.4, Y76B12C.6, Y77E11A.7, Y79H2A.13, Y7A9D.62, Y7A9D.63, Y7A9D.65, Y7A9D.66, Y7A9D.t2, Y7A9D.t3, Y81G3A.1, Y82E9BR.19, Y82E9BR.27, Y82E9BR.3, Y82E9BR.30, Y82E9BR.t1, Y87G2A.1, Y87G2A.16, Y87G2A.18, Y87G2A.25, Y92H12A.8, Y92H12A.t1, Y92H12BM.1, Y94H6A.3, Y94H6A.5,
Y94H6A.t1, Y95B8A.6, Y97E10AL.4, Y97E10AR.6, Y97E10C.1, Y9C9A.111, yap-1, yars-2, yif-1, yju-2, ymel-1, zak-1, ZC13.1, ZC13.11, ZC190.14, ZC204.14, ZC21.10, ZC239.6, ZC328.5, ZC373.5, ZC404.17, ZC410.9, ZC412.12, ZC412.3, ZC412.5,
ZC412.t1, ZC412.t2, ZC434.4, ZC443.3, ZC443.8, ZC449.t1, ZC455.t1, ZC477.3, ZC477.4, ZC506.1, ZC64.5, ZC8.6, zen-4, zfp-1, zfp-2, zfp-3, zfr-1, zhit-1, zig-1, zig-12, zig-7, zip-1, zip-12, zip-2, zip-4,
zip-9, zipt-11, zipt-7.2, zipt-9, ZK1010.10, ZK1067.10, ZK1067.t1, ZK1098.2, ZK1098.3, ZK1127.5, ZK1236.5, ZK1248.15, ZK1248.19, ZK1248.21, ZK1290.14, ZK1290.22, ZK1290.5, ZK1307.1, ZK1320.9, ZK1321.4, ZK1321.5, ZK154.4, ZK154.5, ZK20.10, ZK20.8,
ZK20.9, ZK265.10, ZK265.11, ZK285.2, ZK287.11, ZK287.12, ZK287.7, ZK377.13, ZK40.4, ZK40.5, ZK418.5, ZK470.2, ZK484.10, ZK484.11, ZK484.6, ZK484.9, ZK507.t1, ZK512.2, ZK512.4, ZK512.8, ZK524.4, ZK546.18, ZK546.2, ZK546.20, ZK563.8,
ZK563.t1, ZK593.13, ZK593.14, ZK593.2, ZK596.2, ZK6.8, ZK617.11, ZK617.8, ZK622.1, ZK622.4, ZK622.6, ZK622.8, ZK622.t1, ZK632.10, ZK632.11, ZK632.17, ZK632.2, ZK632.4, ZK637.12, ZK637.14, ZK637.6, ZK643.2, ZK643.5, ZK643.9, ZK652.15,
ZK669.9, ZK675.6, ZK678.11, ZK678.t1, ZK686.2, ZK688.10, ZK688.5, ZK688.7, ZK697.16, ZK721.6, ZK742.3, ZK783.8, ZK783.t1, ZK792.10, ZK795.2, ZK795.3, ZK809.11, ZK809.12, ZK809.14, ZK809.5, ZK809.8, ZK816.3, ZK816.8, ZK816.9, ZK822.10,
ZK822.9, ZK822.t1, ZK829.13, ZK829.7, ZK858.6, ZK897.4, ZK897.9, ZK899.9, ZK899.t1, ZK909.3, ZK930.13, ZK945.12, ZK945.13, ZK970.10, ZK970.11, ZK973.1, ZK973.11, ZK973.8, ZK993.2, ZK994.11, ZK994.7, ZK994.9, ZK994.t2, ZK994.t3, znf-207,
znf-598, znf-706, zoo-1, ztf-13, ztf-17, ztf-23, ztf-3, ztf-7, ztf-9, zwl-1, zyg-1, zyg-11, zyg-8, zzz-1
